Organism: Saccharomyces cerevisiae S288C
Source: Gene Ontology annotations
Aspect: biological process
Evidence codes: IMP mutant phenotype

Genes annotated directly (1):
- HPA3 (D-amino-acid N-acetyltransferase): involved in, IMP PMID:16362288

Further genes annotated to more specific terms (1):
DSD1

GO term: D-amino acid catabolic process
The chemical reactions and pathways resulting in the breakdown of D-amino acids, the D-enantiomers of amino acids.
Identifier: GO:0019478
Synonyms: D-amino acid breakdown; D-amino acid catabolism; D-amino acid degradation
Parent terms: is a amino acid catabolic process; is a non-proteinogenic amino acid catabolic process
Child terms with annotated genes: D-serine catabolic process (1)
